establishment of protein localization to chromatin
Xenopus tropicalis, Gene Ontology annotations

The directed movement of a protein to a part of a chromosome that is organized into chromatin.

Identifier: GO:0071169
Synonyms: establishment of protein localisation to chromatin
Parent terms: is a establishment of protein localization to chromosome
Aspect: biological process
Evidence codes: IBA biological aspect of ancestor; ISS sequence or structural similarity

Genes annotated directly (2):
- lrwd1 (leucine-rich repeats and WD repeat domain containing 1): acts upstream of or within, ISS | involved in, IBA
- nipbl (NIPBL, cohesin loading factor): involved in, IBA
